CoA-ligase activity
Saccharomyces cerevisiae S288C, Gene Ontology annotations

Catalysis of the reaction: substrate + ATP + CoASH = AMP + diphosphate + substrate-CoA.

Identifier: GO:0016405
Parent terms: is a acid-thiol ligase activity
Child terms with annotated genes: acetyl-CoA synthetase activity (2); succinate-CoA ligase activity (2); 6-carboxyhexanoate-CoA ligase activity (1); oxalate-CoA ligase activity (1); fatty acid-CoA ligase activity (6)
Aspect: molecular function
Evidence codes: IEA electronic annotation

Genes annotated directly (3):
- FAA3 (long-chain fatty acid-CoA ligase FAA3): enables, IEA
- FAA1 (long-chain fatty acid-CoA ligase FAA1): enables, IEA
- FAA4 (long-chain fatty acid-CoA ligase FAA4): enables, IEA

Further genes annotated to more specific terms (8):
ACS1, PCS60, FAA2, BIO1, ACS2, LSC2, LSC1, FAT1
